TRIM25 (tripartite motif containing 25)
Homo sapiens, TFLink, small-scale evidence

Targets (1):
- RIGI (RNA sensor RIG-I): chromatin immunoprecipitation assay, inferred by curator [GTRD, TRRUST]; PMID 29087512, 21292167, 27924024
